RP11-7I15.3
Homo sapiens, miEAA, NPInter mature

microRNAs (8):
hsa-miR-28-3p hsa-miR-296-3p hsa-miR-33a-3p hsa-miR-4256 hsa-miR-431-5p hsa-miR-4693-3p hsa-miR-4799-3p hsa-miR-5690
